# Zfp790 (zinc finger protein 790)

Organism: Mus musculus
Source: DoRothEA, low-confidence levels D and E
Confidence scale: A (highest, curated) to E (lowest, predicted from motifs or co-expression)

Confidence E, positive mode of regulation (167):
Wdsub1, Zfp180, Rsbn1l, Fnta, Epc2, Zfp712, Tiam2, Ppm1d, Zfp879, Ttf1, Epc1, Spopfm1, Tdpoz4, Zfp647, Wdr89, Thap2, Gpbp1, Med17, Zfp30, Zfp729b, Med21, Irf2, Zfp748, Krcc1, Thap1,
Minpp1, Zfp74, Fbxl4, Nedd1, Zfp623, Zfp729a, Zfp383, Cdc40, Zfp459, Taf12, Zscan26, Scyl3, Tbpl1, Tdpoz1, Rbm18, Rps6kb1, Rnf2, Lrif1, Xpa, Tdpoz2, Dcaf17, Zfp39, Tmem242, Rnf111, Zfp458,
Mto1, Pum2, Zfy2, Pex13, Airim, Pura, Mphosph8, Lin9, Tdp2, Aasdh, Papola, Cwc22, Nkiras1, Cdkn2aip, Bmi1, Trim23, Appbp2, Taf5, Tdpoz7, Fxr1, Tdpoz6, Togaram1, Zfp1, Zfp566, C87436,
Eif4enif1, Mtrfr, Tubd1, Wdcp, Cep97, Samtor, Zzz3, Tdpoz3, Parp16, Actr6, Pcm1, Cnot4, Bloc1s5, Mrfap1, Casp8ap2, Ggps1, Zfp62, Arl14ep, Zfp248, Zfp329, 3110001I22Rik, Msl2, Fam220a, Lats1, Alkbh1,
Gkap1, Tdpoz9, Cul2, Ankrd46, Pdcd7, Zfp94, Mtnap1, Kctd6, Zfp644, Kmt5b, Nkap, Zfand4, Helq, 1700030K09Rik, Zfp174, Zfp189, Zfp24, Ric8b, Tmpo, Zfp112, Zfp830, Atf7ip, Upf2, Psip1, Ngdn,
Zfp759, Zfp82, Gin1, Msh6, Rad1, Atf1, Usp28, Tdpoz8, Exd2, Lysmd1, Tdpoz5, Esco1, Tm2d3, Cggbp1, Igip, Zfy1, Rbm48, Gpatch1, Zfp354c, Pphln1, Spopfm3, Ints8, Uri1, Ctcf, Pabir1,
Zfp398, Spopfm2, Bod1, Zfp260, Aftph, Supt20, Nck1, Mcph1, Cwf19l2, Zfp661, Zfp286, Crcp, Elp2, Efcab7, Tent4b, Zfp322a, Bhlhb9
